Organism: Homo sapiens
Source: Harmonizome dataset Pathway Commons Protein-Protein Interactions
Set type: interacting protein
Association: protein-protein associations from low-throughput or high-throughput protein-protein interaction data
Measurement: association by data aggregation

Genes (2059):
AAAS, AAK1, AARS1, AASS, ABCB7, ABCD1, ABCD3, ABCE1, ABCF1, ABHD12, ABL1, ACACA, ACADVL, ACAT1, ACBD5, ACLY, ACO2, ACOT13, ACOT8, ACOX1, ACP1, ACSL1, ACSL3, ACSL4, ACSL5,
ACSS2, ACTA2, ACTB, ACTBL2, ACTC1, ACTG1, ACTG2, ACTL6A, ACTN1, ACTN2, ACTN3, ACTN4, ACTR1A, ACTR2, ACTR3, ADAMTSL4, ADAP1, ADAR, ADCY8, ADD1, ADD3, ADK, ADRM1, AFDN, AFG3L2,
AGFG1, AGK, AGO1, AGO2, AGPAT5, AGPS, AGR2, AGRN, AHCY, AHNAK, AHR, AHSA1, AICDA, AIFM1, AIMP1, AIMP2, AIP, AIRE, AKAP8, AKAP8L, AKR1C1, AKR7A2, AKT1, ALAD, ALB,
ALDH18A1, ALDH1B1, ALDH1L2, ALDH2, ALDH3A2, ALDOA, ALG1, ALYREF, ANAPC10, ANKRD17, ANP32A, ANP32B, ANPEP, ANXA1, ANXA11, ANXA2, ANXA7, AP1B1, AP1G1, AP2A1, AP2A2, AP2B1, AP2M1, AP2S1, AP3B1,
AP3D1, AP3S1, APC, APEH, APEX1, APMAP, APOA2, APOB, APOBEC3C, ARAP1, ARCN1, ARF1, ARF3, ARF4, ARF5, ARF6, ARFGEF1, ARFGEF2, ARG1, ARHGAP1, ARHGAP4, ARHGAP8, ARHGDIB, ARHGEF1, ARHGEF2,
ARHGEF7, ARL1, ARL2, ARL8A, ARL8B, ARNT, ARPC3, ARPC4, ARRB1, ASAH1, ASF1A, ASH2L, ASNS, ASPH, ASS1, ATAD1, ATAD3A, ATAD3B, ATAD3C, ATF2, ATG7, ATL3, ATP1A1, ATP1A2, ATP1A3,
ATP1A4, ATP1B3, ATP2A1, ATP2A2, ATP2A3, ATP2B1, ATP2B2, ATP2B3, ATP2B4, ATP4A, ATP5F1A, ATP5F1B, ATP5F1C, ATP5F1D, ATP5ME, ATP5MF, ATP5MG, ATP5MK, ATP5PB, ATP5PD, ATP5PF, ATP5PO, ATP6V1A, ATP6V1B2, ATP6V1C1,
ATP6V1E1, ATP6V1H, ATR, ATXN10, ATXN2L, AUP1, AURKA, AURKB, AXIN1, AZI2, B3GAT3, B3GNT1, B3GNT9, BABAM2, BACH1, BAG2, BAG6, BAX, BCAP31, BCAS2, BCL7C, BCR, BECN1, BET1, BIRC5,
BLVRB, BMP2K, BOLA2, BPNT1, BRCA2, BRMS1, BROX, BSG, BTRC, BUB3, BYSL, BZW1, BZW2, C11ORF48, C11orf58, C1orf35, C1QBP, C3, CA9, CACYBP, CAD, CALCOCO2, CALM1, CALR, CALU,
CAMK1D, CAMK2D, CAMK2G, CAMKK2, CAMSAP3, CAND1, CANX, CAP1, CAPG, CAPN1, CAPN2, CAPNS1, CAPRIN1, CAPZA1, CAPZA2, CAPZB, CARD9, CARS1, CASP10, CASP3, CAT, CAVIN1, CBL, CBS, CBX3,
CBY1, CCAR1, CCDC124, CCDC22, CCDC47, CCDC59, CCDC85C, CCN1, CCNB1, CCNB2, CCNC, CCND1, CCNT1, CCT2, CCT3, CCT4, CCT5, CCT6A, CCT7, CCT8, CD2AP, CD46, CD9, CDC23, CDC25A,
CDC37, CDC37L1, CDC42, CDC42EP1, CDC5L, CDCA4, CDCA8, CDH1, CDIPT, CDK1, CDK19, CDK2, CDK3, CDK4, CDKN1B, CDKN2A, CEBPD, CELF2, CEP55, CEPT1, CERS1, CES2, CFL1, CFTR, CHAF1A,
CHCHD3, CHCHD6, CHD4, CHD6, CHEK1, CHI3L1, CHLSN, CHMP2A, CHMP4B, CHORDC1, CHP1, CHTF18, CIITA, CIP2A, CIRBP, CKAP4, CKAP5, CLASP1, CLCA1, CLCC1, CLGN, CLIC1, CLIC2, CLIC5, CLINT1,
CLN3, CLN5, CLN6, CLNS1A, CLPB, CLPP, CLPTM1, CLPX, CLTA, CLTB, CLTC, CLTCL1, CLU, CNBP, CNN2, CNOT1, CNOT10, CNOT11, CNOT12, CNOT3, CNOT9, CNTNAP1, COA5, COASY, COG1,
COG4, COG6, COL1A1, COL8A1, COLGALT1, COMMD5, COMT, COPA, COPB1, COPB2, COPE, COPG1, COPG2, COPS2, COPS3, COPS4, COPS5, COPS6, COPS7A, COPS7B, COPS8, COPZ1, CORO1B, CORO1C, CORO7,
COX15, COX17, COX4I1, COX5A, COX5B, COX6C, COXFA4, CPNE1, CPSF6, CPSF7, CPT1A, CPT2, CRK, CRKL, CSDE1, CSE1L, CSK, CSNK1A1, CSNK1A1L, CSNK2A1, CSNK2B, CSTB, CSTF1, CSTF3, CTNNB1,
CTNND1, CTPS1, CTPS2, CUL1, CUL2, CUL3, CUL4A, CUL4B, CYB5B, CYB5R1, CYB5R3, CYC1, CYCS, CYFIP1, CYFIP2, CYP51A1, CYRIA, CYRIB, CYTH1, CYTH2, CYTH3, DAB2, DAD1, DAGLB, DARS1,
DAZAP1, DBN1, DCAF8, DCD, DCPS, DCTN2, DDB1, DDOST, DDR1, DDTL, DDX1, DDX17, DDX18, DDX19A, DDX20, DDX21, DDX39B, DDX3X, DDX42, DDX47, DDX5, DDX52, DDX6, DECR1, DES,
DHCR24, DHCR7, DHRS7, DHRS7B, DHX15, DHX16, DHX30, DHX9, DIAPH1, DICER1, DIMT1, DLAT, DLD, DLST, DNAAF5, DNAJA1, DNAJA2, DNAJA3, DNAJA4, DNAJB1, DNAJB11, DNAJB12, DNAJB6, DNAJC10, DNAJC11,
DNAJC13, DNAJC7, DNAJC9, DNM1, DNM1L, DNM2, DNM3, DNMT1, DOCK8, DPM1, DPYSL2, DR1, DRG1, DSC1, DSG1, DSP, DST, DSTN, DTYMK, DUSP23, DYNC1H1, DYNC1I2, DYNC1LI1, DYNC1LI2, DYNLL1,
DYNLL2, E2F4, E2F5, EBNA1BP2, ECPAS, EEA1, EEF1B2, EEF1D, EEF1E1, EEF1G, EEF2, EFHD2, EFTUD2, EGFR, EHD1, EHD4, EIF2S1, EIF2S3, EIF3A, EIF3B, EIF3C, EIF3D, EIF3E, EIF3F, EIF3G,
EIF3H, EIF3I, EIF3K, EIF3L, EIF3M, EIF4A1, EIF4A2, EIF4A3, EIF4E, EIF4ENIF1, EIF4G1, EIF4G2, EIF4G3, EIF4H, EIF5, EIF5A, EIF5B, EIF6, ELAVL1, ELMO1, ELMO2, ELOB, ELOC, ELP1, EMD,
EMG1, ENO1, EP400, EPAS1, EPB41, EPB41L2, EPCAM, EPHX1, EPN1, EPPK1, EPRS1, EPS15, EPS15L1, ERAP1, ERBB2, ERCC3, ERF, ERGIC3, ERLIN1, ERLIN2, ERP44, ESPL1, ESR1, ESS2, ESYT1,
ESYT2, ETF1, ETFA, ETHE1, ETS2, EWSR1, EXO1, EXOC4, EXOC5, EXOSC10, EZH2, EZR, FABP3, FAF2, FAM120A, FAM162A, FAM186B, FANCD2, FANCI, FAR1, FAR2, FARSB, FASN, FASTKD4, FAT1,
FAU, FBL, FBXO22, FBXO25, FBXO7, FBXW11, FBXW7, FBXW8, FCSK, FDFT1, FEN1, FER, FERMT2, FERMT3, FIG4, FIP1L1, FIS1, FKBP4, FKBP5, FKBP8, FLG2, FLII, FLNA, FLNB, FLNC,
FLOT1, FLOT2, FLYWCH1, FN1, FNTA, FNTB, FOXK1, FOXK2, FOXO1, FOXO3, FOXO4, FSCN1, FUBP1, FUBP3, FUS, G3BP1, G6PD, GAK, GALE, GALK1, GANAB, GAPDH, GAR1, GARS1, GART,
GATAD2A, GCDH, GCN1, GDI1, GDI2, GDPD1, GEMIN4, GEMIN5, GFAP, GFPT1, GFPT2, GID8, GIGYF1, GIPC1, GLI1, GLMN, GLRX3, GLUD1, GMPS, GNA11, GNA12, GNA13, GNAI2, GNAI3, GNAL,
GNAO1, GNAS, GNAT3, GNB1, GNB3, GNE, GNL3, GNL3L, GNPAT, GOLGA2, GOLGA7, GOLGB1, GP1BB, GPA33, GPAT4, GPN1, GPRC5A, GRB2, GRK2, GRK3, GRN, GRWD1, GSK3A, GSK3B, GSN,
GSTK1, GSTO1, GSTP1, GTF2B, GTF2I, GTF3C1, GTF3C2, GTF3C3, GTF3C4, GTF3C5, GTF3C6, GTPBP4, GTSE1, GYS1, H1-1, H1-10, H1-3, H1-4, H1-5, H2AC1, H2AC6, H2AZ2, H2BC11, H2BC12L, H2BC13,
H2BC17, H3-4, H4C6, HACD3, HACL2, HADHA, HADHB, HARS1, HASPIN, HAT1, HAX1, HBA2, HBE1, HBG1, HBG2, HCLS1, HDAC1, HDAC2, HDAC3, HDAC5, HDAC6, HEATR1, HEATR3, HEBP1, HECTD1,
HELLS, HEY1, HIGD1A, HIKESHI, HIP1, HIP1R, HK2, HLA-A, HLA-B, HLA-C, HLA-H, HM13, HMGA1, HMGB1, HMGB2, HMMR, HNF4A, HNRNPA0, HNRNPA1, HNRNPA2B1, HNRNPA3, HNRNPAB, HNRNPC, HNRNPD, HNRNPDL,
HNRNPF, HNRNPH1, HNRNPH2, HNRNPH3, HNRNPK, HNRNPL, HNRNPM, HNRNPR, HNRNPU, HNRNPUL1, HNRNPUL2, HOXA9, HOXB9, HOXC8, HOXC9, HP1BP3, HRNR, HSD17B10, HSD17B12, HSD17B4, HSDL2, HSP90AA1, HSP90AA2P, HSP90AA4P, HSP90AB1,
HSP90AB2P, HSP90AB4P, HSP90B1, HSPA1B, HSPA1L, HSPA2, HSPA4, HSPA4L, HSPA5, HSPA6, HSPA7, HSPA8, HSPA9, HSPB1, HSPBP1, HSPD1, HSPE1, HSPG2, HSPH1, HTATSF1, HUWE1, HYOU1, IARS1, IARS2, IDH1,
IDH2, IDH3A, IDH3B, IDH3G, IDI1, IDS, IER3IP1, IFIH1, IFIT1, IFIT3, IFRD1, IGF2BP1, IGF2BP2, IGF2BP3, IGF2R, IGHG1, IKBIP, IKBKB, IKBKE, IKBKG, ILF2, ILF3, ILK, ILKAP, IMMT,
IMPDH2, INPPL1, IPO13, IPO4, IPO5, IPO7, IPO8, IPO9, IQGAP1, IQGAP2, IQGAP3, IRAK1, IRF5, IRS4, IST1, ITGA4, ITGA5, ITGA6, ITGAV, ITGB1, ITGB2, ITGB4, ITSN2, JUP, KANK2,
KARS1, KCTD12, KDELR2, KEAP1, KHDRBS1, KHSRP, KIDINS220, KIF17, KIF2C, KIF5A, KIF5B, KIF5C, KLB, KLC1, KLC4, KLF16, KLF8, KLHDC2, KNTC1, KPNA2, KPNA4, KPNB1, KRAS, KRT1, KRT10,
KRT13, KRT14, KRT15, KRT16, KRT17, KRT18, KRT19, KRT2, KRT31, KRT4, KRT5, KRT6A, KRT6B, KRT7, KRT73, KRT77, KRT78, KRT8, KRT80, KRT9, KRTCAP2, KTN1, LAGE3, LAMB2, LAMP1,
LANCL1, LAP3, LARP1, LARP4B, LARS1, LASP1, LBR, LCP1, LDHA, LDHB, LENG1, LETM1, LGALS1, LGALS3, LGALS3BP, LGALS4, LIMA1, LIN7C, LLGL2, LMAN1, LMAN2, LMBR1, LMNA, LMNB1, LMO7,
LONP1, LPCAT1, LPCAT2, LRBA, LRCH4, LRPPRC, LRRC59, LRRC8C, LSM12, LSM14A, LSM2, LSM3, LTN1, LYPLA2, LYPLAL1, LYZ, LZTR1, M6PR, MACF1, MACROH2A1, MAD2L1, MAGED1, MAGED2, MAIP1, MAP1B,
MAP3K11, MAP4, MAP7, MAP7D2, MAPK1, MAPK14, MAPK3, MAPK6, MAPK8, MAPKAP1, MAPRE1, MARCKS, MARCKSL1, MARK1, MARK2, MARK3, MARK4, MARS1, MAT2A, MATR3, MAX, MAZ, MBD3, MBNL1, MCM2,
MCM3, MCM4, MCM5, MCM6, MCM7, MDH1, MDH2, MDN1, MED12, MED13, MED13L, MED14, MED15, MED16, MED17, MED20, MED23, MED24, MED25, MED26, MED27, MED29, MED30, MED4, MED8,
MED9, MELK, MEMO1, MEPCE, MET, MGME1, MICOS13, MINPP1, MKI67, MLEC, MLF2, MLLT11, MMS19, MOGS, MON2, MPP1, MRE11, MROH1, MRPL13, MRPL19, MRPL43, MRPS22, MRPS23, MRPS28, MRPS34,
MRPS6, MRTO4, MSANTD4, MSH2, MSH3, MSH6, MSI2, MSN, MSX1, MTA1, MTA2, MTDH, MTHFD1, MTHFD2, MTREX, MTX1, MVB12A, MVP, MX1, MYBBP1A, MYC, MYG1, MYH10, MYH11, MYH14,
MYH9, MYL12A, MYL12B, MYL4, MYL6, MYL6B, MYO18A, MYO1B, MYO1C, MYO1E, MYO1F, MYO5C, MYO6, MYO9A, MYO9B, MZT2B, NAA15, NACA, NADSYN1, NAE1, NANS, NAP1L1, NAPA, NAPG, NARS1,
NASP, NAT10, NCAPG, NCBP1, NCBP2, NCKAP1, NCKAP1L, NCLN, NCOR1, NCSTN, NDUFA13, NDUFA2, NDUFA5, NDUFA8, NDUFA9, NDUFAF3, NDUFAF4, NDUFS1, NDUFS2, NDUFS3, NDUFS7, NDUFV2, NECAP2, NEDD4, NEDD8,
NEFM, NEK9, NF2, NFATC1, NFATC2, NFKB1, NFKBIA, NHERF1, NHERF2, NHP2, NIBAN1, NIP7, NIPSNAP1, NIPSNAP2, NLRX1, NMD3, NOMO1, NOMO3, NONO, NOP2, NOP56, NOP58, NPEPPS, NPM1, NQO1,
NQO2, NRDC, NRIP1, NSDHL, NSF, NSUN2, NTPCR, NUAK1, NUCB1, NUCB2, NUCLEOLIN, NUDC, NUDT21, NUDT4, NUMA1, NUP107, NUP133, NUP153, NUP155, NUP160, NUP188, NUP205, NUP210, NUP214, NUP35,
NUP37, NUP42, NUP43, NUP50, NUP54, NUP58, NUP62, NUP85, NUP88, NUP93, NUP98, NXF1, NXF3, NXT1, OAT, OGDH, OGDHL, OGT, OLA1, OPLAH, ORC1, OSBP, OSBPL8, OSGEP, OTUD7B,
OTULINL, OXSR1, P4HA1, PA2G4, PABPC1, PABPC3, PABPC4, PAFAH1B2, PAFAH1B3, PAICS, PARP1, PCBP1, PCBP2, PCM1, PCMT1, PCNA, PCYOX1, PCYT2, PDAP1, PDCD10, PDCD5, PDCD6, PDCD6IP, PDCD7, PDHA1,
PDHB, PDIA3, PDIA4, PDIA6, PDLIM5, PDPK1, PDS5A, PDXK, PDZD8, PELO, PELP1, PES1, PFKFB2, PFKL, PFKM, PFKP, PGAM1, PGAM5, PGK1, PGRMC1, PGRMC2, PHAX, PHB1, PHB2, PHF5A,
PHGDH, PHLDB1, PI4KA, PICALM, PIGK, PIGS, PIK3R2, PIKFYVE, PIM1, PIN1, PIP4K2C, PIP4P1, PITPNB, PKIA, PKM, PKN1, PKN2, PLA2G4A, PLAA, PLCB3, PLCD3, PLEC, PLEK2, PLIN3, PLK1,
PLLP, PLOD1, PLOD3, PLS1, PLS3, PML, PMS2, PNKD, PNP, POLD1, POLDIP2, POLE, POLR1A, POLR1C, POLR2A, POLR2B, POLR2C, POLR2H, POM121, POTEE, PPA1, PPA2, PPIA, PPIB, PPID,
PPIH, PPIL1, PPL, PPP1CA, PPP1CB, PPP1CC, PPP2CA, PPP2CB, PPP2R1A, PPP2R1B, PPP2R2A, PPP2R5C, PPP2R5E, PPP5C, PPP6C, PPP6R3, PPT1, PRC1, PRDX1, PRDX2, PRDX3, PRDX6, PREB, PRKAA1, PRKAA2,
PRKAB1, PRKAB2, PRKACA, PRKACB, PRKAG1, PRKAG2, PRKAR2A, PRKCA, PRKCB, PRKCD, PRKCSH, PRKD2, PRKDC, PRMT1, PRMT5, PRPF19, PRPF3, PRPF31, PRPF4, PRPF6, PRPF8, PRPS2, PRR4, PRRC2C, PSAP,
PSAT1, PSMA1, PSMA2, PSMA3, PSMA4, PSMA5, PSMA6, PSMA7, PSMB1, PSMB2, PSMB3, PSMB4, PSMB5, PSMB6, PSMC1, PSMC2, PSMC3, PSMC4, PSMC5, PSMC6, PSMD1, PSMD11, PSMD12, PSMD13, PSMD14,
PSMD2, PSMD3, PSMD4, PSMD6, PSMD7, PSMD9, PSME2, PSME3, PSME4, PSMG1, PSMG2, PTBP1, PTBP3, PTER, PTGES2, PTGES3, PTK2B, PTOV1, PTPN1, PTPN11, PTPN14, PTPN23, PTPN9, PTRH2, PUF60,
PUM1, PXN, PYCR1, PYCR2, PYGB, QARS, QKI, RAB10, RAB11A, RAB11B, RAB14, RAB15, RAB1A, RAB1B, RAB21, RAB23, RAB2A, RAB35, RAB4A, RAB5B, RAB5C, RAB6A, RAB7A, RAB8A, RAB8B,
RABAC1, RABL6, RAC1, RAC2, RAC3, RACK1, RAD21, RAD23A, RAD23B, RAD50, RAD51, RAE1, RAF1, RAI14, RALA, RALB, RALY, RAN, RANBP1, RANBP2, RANBP3, RANBP9, RANGAP1, RAP1B, RAP2B,
RARS1, RAVER1, RBBP4, RBBP7, RBFOX2, RBM12, RBM14, RBM3, RBM39, RBM4, RBMX, RCBTB1, RCC1, RCC2, RCN1, RCN2, RDH11, RDH13, RDX, RELA, REPS1, RER1, RFC1, RFC2, RFC3,
RFC4, RFC5, RFT1, RGS14, RHBDD2, RHEB, RIC8A, RIF1, RIGI, RNF2, RNGTT, RNH1, RNPC3, RNPEP, RPA1, RPA2, RPL10, RPL10A, RPL11, RPL12, RPL13, RPL13A, RPL14, RPL15, RPL17,
RPL18, RPL18A, RPL19, RPL21, RPL22, RPL23, RPL23A, RPL24, RPL26, RPL27, RPL27A, RPL28, RPL29, RPL3, RPL30, RPL31, RPL32, RPL35, RPL35A, RPL36, RPL37A, RPL38, RPL4, RPL5, RPL6,
RPL7, RPL7A, RPL8, RPLP0, RPLP1, RPLP2, RPN1, RPN2, RPP30, RPRD1A, RPS10, RPS11, RPS12, RPS13, RPS14, RPS15, RPS15A, RPS16, RPS18, RPS19, RPS19BP1, RPS2, RPS20, RPS21, RPS23,
RPS24, RPS25, RPS26, RPS27, RPS28, RPS29, RPS3, RPS3A, RPS4X, RPS5, RPS6, RPS6KA1, RPS6KA2, RPS6KA3, RPS6KA4, RPS6KA6, RPS6KB1, RPS7, RPS8, RPS9, RPSA, RRAS, RRBP1, RRM1, RSL1D1,
RSU1, RTCB, RTN3, RTN4, RTRAF, RUVBL1, RUVBL2, RYK, RYR2, S100A11, S100A7, S100A8, S100A9, SACK1D, SACK1H, SACM1L, SAP130, SAP25, SAP30, SAR1A, SAR1B, SARNP, SARS1, SART3, SCAMP3,
SCAP, SCCPDH, SCFD1, SCFD2, SCO2, SCP2, SCPEP1, SCRIB, SCYL1, SDCBP, SDF2L1, SDF4, SDHA, SDHB, SEC16A, SEC22B, SEC23A, SEC23B, SEC24B, SEC24C, SEC31A, SEC61A1, SEC61A2, SEC61B, SEC63,
SEH1L, SELENBP1, SEPTIN11, SEPTIN2, SEPTIN7, SEPTIN9, SERBP1, SERPINB1, SERPINB12, SERPINB6, SERPINB8, SERPINE1, SERPINH1, SERTAD2, SET, SETD3, SF1, SF3A1, SF3A3, SF3B1, SF3B2, SF3B3, SF3B4, SF3B5, SFN,
SFPQ, SFXN1, SFXN3, SFXN4, SGPL1, SGTA, SH3BP1, SH3GL2, SHOC2, SIGMAR1, SIK2, SIK3, SIN3A, SIN3B, SIPA1, SIRT2, SIRT7, SKA3, SKP1, SLC16A1, SLC1A5, SLC25A1, SLC25A10, SLC25A11, SLC25A12,
SLC25A13, SLC25A18, SLC25A19, SLC25A21, SLC25A22, SLC25A24, SLC25A3, SLC25A33, SLC25A4, SLC25A5, SLC25A6, SLC27A4, SLC2A1, SLC30A1, SLC37A4, SLC39A7, SLC3A2, SLC7A5, SLIRP, SLIT2, SMAD1, SMAP2, SMARCA4, SMARCA5, SMARCB1,
SMARCC1, SMC1A, SMC2, SMC3, SMC4, SMCHD1, SMG1, SMURF1, SNAP23, SNAP29, SNAPIN, SND1, SNHG32, SNRNP200, SNRNP35, SNRNP40, SNRNP70, SNRPA, SNRPA1, SNRPB, SNRPB2, SNRPD1, SNRPD2, SNRPD3, SNRPE,
SNRPF, SNU13, SNUPN, SNX1, SNX2, SNX3, SNX4, SNX5, SOX2, SPAG5, SPR, SPTAN1, SPTBN1, SPTLC1, SPTLC2, SQOR, SQSTM1, SRI, SRM, SRP14, SRP19, SRP54, SRP68, SRP72, SRP9,
SRPK1, SRPRA, SRPRB, SRSF1, SRSF2, SRSF3, SRSF6, SRSF9, SSB, SSBP1, SSR1, SSR3, SSR4, SSRP1, SSU72, ST13, ST13P4, STAG2, STARD10, STAT1, STAT2, STAT3, STAT5B, STAU1, STIP1,
STK10, STK24, STK3, STK33, STK4, STMN1, STOM, STOML2, STON2, STRADA, STRAP, STRN3, STT3A, STT3B, STUB1, STX3, STX4, STXBP2, STXBP3, STXBP5, SUB1, SUCLA2, SUCLG1, SUMO1, SUMO2,
SUMO3, SUN2, SUPT16H, SUPT5H, SURF4, SV2A, SYK, SYNCRIP, SYNGR1, SYNJ2BP, TAF15, TAGLN2, TALDO1, TANK, TARDBP, TARS1, TARS2, TBC1D15, TBC1D4, TBCD, TBK1, TBKBP1, TCERG1, TCP1, TECR,
TELO2, TERF2, TERF2IP, TERT, TF, TFAM, TFCP2, TFG, TFRC, TGM2, TGM3, TGS1, THEM6, THOC2, TIA1, TIAL1, TIAM1, TIMM10, TIMM13, TIMM23, TIMM44, TIMM50, TIMMDC1, TJP1, TJP3,
TK1, TKFC, TKT, TLK2, TLN1, TM9SF2, TM9SF4, TMED10, TMED2, TMED9, TMEM109, TMEM161A, TMEM192, TMEM205, TMEM33, TMEM43, TMOD2, TMOD3, TMOD4, TMPO, TMX1, TNFRSF1B, TNFSF13, TNIK, TNK1,
TNK2, TNPO1, TNPO2, TNPO3, TNRC6C, TNS2, TOMM22, TOMM34, TOMM70, TOP1, TOP2A, TOP2B, TOPBP1, TOR1AIP1, TP53, TP53BP1, TP53I3, TP73, TPD52, TPD52L2, TPM3, TPP1, TPR, TPT1, TRAFD1,
TRAP1, TRAPPC3, TRIM26, TRIM28, TRIM33, TRIP11, TRIP12, TRIP13, TRMT1L, TRRAP, TSG101, TSPAN8, TTC1, TTC27, TTC39B, TTC4, TTC9C, TTI1, TTLL12, TTN, TUBA1A, TUBA1B, TUBA1C, TUBA4A, TUBAL3,
TUBB, TUBB1, TUBB2A, TUBB2B, TUBB3, TUBB4A, TUBB4B, TUBB6, TUBB8, TUBG1, TUBGCP2, TUFM, TWF2, TXN, TXNL4B, TYMS, U2AF1, U2AF2, U2SURP, UBA1, UBA3, UBA52, UBA7, UBAP2L, UBB,
UBC, UBE2C, UBE2I, UBE2L3, UBE2M, UBE2N, UBE2NL, UBE2O, UBE2S, UBE2Z, UBE3A, UBE3C, UBL5, UBQLN1, UBQLN2, UBR1, UBR2, UBR4, UBR5, UBXN1, UCK2, UFL1, ULK3, UNC45A, UPF1,
UPF2, UQCRC1, UQCRC2, URM1, USO1, USP14, USP15, USP16, USP19, USP21, USP39, USP7, UTP18, UTRN, VAC14, VAMP3, VAPA, VARS1, VASP, VAT1, VCAM1, VCL, VCP, VDAC1, VDAC2,
VIM, VPS26A, VPS28, VPS35, VPS37B, VPS4A, VPS51, VSNL1, VTA1, WASHC5, WDR11, WDR12, WDR36, WDR41, WDR48, WDR6, WDR77, WFS1, WNK1, WRNIP1, WSB1, XDH, XPNPEP3, XPO4, XPO5,
XPO7, XPOT, XRCC1, XRCC4, XRCC5, XRCC6, XRN1, XRN2, YARS1, YBEY, YBX1, YES1, YIPF1, YKT6, YME1L1, YTHDF2, YWHAB, YWHAE, YWHAG, YWHAH, YWHAQ, YWHAZ, ZC3H15, ZC3HAV1, ZMAT5,
ZMPSTE24, ZNF121, ZNF281, ZNF326, ZNF768, ZNG1F, ZW10, ZWILCH, ZYX

Gene list: XPO1
exportin 1. This cell-cycle-regulated gene encodes a protein that mediates leucine-rich nuclear export signal (NES)-dependent protein transport. The protein specifically inhibits the nuclear export of Rev and U snRNAs. It is involved in the control of several cellular processes by controlling the localization of cyclin B, MPAK, and MAPKAP kinase 2. This protein also regulates NFAT and AP-1. [provided by RefSeq, Jan 2015] (NCBI Entrez Gene Database, 7514)
Link: http://www.ncbi.nlm.nih.gov/gene/7514
